TEX10 (testis expressed 10)
Homo sapiens, ChIP-Atlas target genes

Method: ChIP-seq peaks within 1 kb of the transcription start site, averaged over public experiments; at most 1,000 genes are listed

Genes ranked by mean peak score (6):
- MTRNR2L8 (MT-RNR2 like 8 (pseudogene))
- MTRNR2L2 (MT-RNR2 like 2 (pseudogene))
- RGPD2 (RANBP2 like and GRIP domain containing 2)
- RGPD1 (RANBP2 like and GRIP domain containing 1)
- EEF1A1 (eukaryotic translation elongation factor 1 alpha 1)
- IER5L (immediate early response 5 like)
